Organism: Canis lupus familiaris
Source: Gene Ontology annotations
Aspect: biological process
Evidence codes: IEA electronic annotation

Genes annotated directly (3):
- TRPV4 (transient receptor potential cation channel subfamily V member 4): involved in, IEA
- SLC7A10 (solute carrier family 7 member 10): involved in, IEA
- FLCN (folliculin): involved in, IEA

GO term: negative regulation of brown fat cell differentiation
Any process that stops, prevents or reduces the frequency, rate or extent of brown fat cell differentiation.
Identifier: GO:1903444
Synonyms: down regulation of brown adipocyte cell differentiation; down regulation of brown adipocyte differentiation; down regulation of brown fat cell differentiation; down-regulation of brown adipocyte cell differentiation; down-regulation of brown adipocyte differentiation; down-regulation of brown fat cell differentiation
Parent terms: is a negative regulation of fat cell differentiation; is a regulation of brown fat cell differentiation
Regulates: negatively regulates brown fat cell differentiation
